Organism: Mus musculus
Source: Alliance of Genome Resources curated wild-type expression
Aspect: anatomical structure

Genes expressed here (15):
- Col12a1 (collagen, type XII, alpha 1): (TS27, immunohistochemistry) PMID:8334298
- Axin2 (axin 2): (TS23, RNA in situ) PMID:21267068
- Ext1 (exostosin glycosyltransferase 1): (TS23, RNA in situ) PMID:21267068
- Tpm1 (tropomyosin 1, alpha): (TS23, RNA in situ) PMID:21267068
- Sall1 (spalt like transcription factor 1): (TS22, RNA in situ) PMID:11404093
- Tbx3 (T-box 3): (TS23, RNA in situ) PMID:21267068
- C130021I20Rik (Riken cDNA C130021I20 gene): (TS23, RNA in situ) PMID:21267068
- Avil (advillin): (TS28, knock-in reporter) PMID:18160648; (TS22, knock-in reporter) PMID:18160648; 1 more
- Msx1 (msh homeobox 1): (TS23, RNA in situ) PMID:2565810
- Wnt10b (WNT family member 10B): (TS22, RNA in situ) PMID:9362463
- Glis1 (GLIS family zinc finger 1): (TS22, RNA in situ) PMID:12042312
- En1 (engrailed 1): (TS27, RT-PCR) PMID:36745673
- Foxi3 (forkhead box I3): (TS22, RNA in situ) PMID:23441037
- Hmgn1 (high mobility group nucleosomal binding domain 1): (TS22, immunohistochemistry) PMID:16382150
- Ntn1 (netrin 1): (TS22, RNA in situ) PMID:12351186

Further genes annotated to more specific terms (16):
- Daam2 (dishevelled associated activator of morphogenesis 2)
- Ecm1 (extracellular matrix protein 1)
- Gas1 (growth arrest specific 1)
- Gdf10 (growth differentiation factor 10)
- Has1 (hyaluronan synthase 1)
- Has2 (hyaluronan synthase 2)
- Has3 (hyaluronan synthase 3)
- Hoxa13 (homeobox A13)
- Limk1 (LIM domain kinase 1)
- Matn1 (matrilin 1, cartilage matrix protein)
- Matn2 (matrilin 2)
- Prdm1 (PR domain containing 1, with ZNF domain)
- Prr5l (proline rich 5 like)
- Wnt11 (WNT family member 11)
- Zfhx4 (zinc finger homeodomain 4)
- Zfp704 (zinc finger protein 704)

Structure: hand skin
Identifier: EMAPA:18486
Parent terms: is a forelimb skin; part of hand; part of autopod skin
Child terms with annotated genes: hand dermis (5); hand epidermis (6); forelimb digit skin (4); forelimb interdigital region skin (3)
